Organism: Mus musculus
Source: MSigDB 2026.2.Mm, GO biological process

Members (190):
Nlgn1, Kcnc3, Drd4, Micu3, Ncs1, Calm2, Rims4, Cacnb4, Stx1a, Doc2b, Rph3al, Stx11, Ppt1, Tprg1l, Ptprn2, Syn3, Cadps2, Gpr158, Prepl, Lrrk2, Dtnbp1, Best1, Crh, Syn2, Nrxn1,
Syt13, Prkcb, Grm8, Rims2, Prkcg, Stxbp5, Gper1, Snap91, Hcrt, Nrxn3, Ap2b1, Syt7, Stxbp1, Stx4a, Mef2c, Syngr3, Dnm1l, P2rx2, Snca, Dgki, Vamp1, Chrna3, Asic1, Syt2, Pnkd,
Kmo, Camk2a, Rimbp2, Slc4a8, Stxbp3, Ppfia3, Ica1, Rab11b, Slc38a2, Snap23, Kcnc4, Pdzd11, P2ry4, Snap25, Rab5a, Htr1b, Lin7b, Xbp1, Unc13a, Sptbn2, Cplx2, Fbxl20, Vps18, Kcnj8, P2ry2,
Tspoap1, Ptgs2, Trim9, Cadps, Slc6a9, Sncg, Syt9, P2rx7, Cacna1e, Gpr151, Cask, Pfn2, Ppp3ca, Bglap2, Ptger4, Dvl1, Calm1, Tacr2, Unc13b, Cacna1b, Rap1b, Doc2g, Snap47, Lin7c, P2ry1,
Unc13c, Synj1, Ggcx, Braf, Nrxn2, Stxbp5l, Lin7a, Npy, Napa, Cplx4, Syt4, Cacna1d, Git2, Reln, Rims3, Pnoc, Bglap, Fbxo45, Htr1d, Sv2c, Mctp1, Edn3, Gnao1, Abcc8, Ngf,
Bcl2l1, Rab3gap1, Syt8, Cplx1, Stxbp2, Efr3a, Vamp2, Nf1, Osbpl2, Atp2a2, Kcnh1, Rab3a, Stx1b, Prkn, Snap29, Sncaip, Erc1, Baiap3, Prkca, Htr2c, Brsk1, Ptger2, Wnt7a, Otof, Cdk5,
Cacna1a, Syt1, Syn1, Npy1r, Stx19, Slc18a3, Rph3a, Sphk1, Snapin, Syt11, Sv2a, Htr6, Slc30a1, Ntrk2, Ppp1r9a, Fmr1, Syt12, Mctp2, Grik5, Adora2a, Rims1, Syt5, Pak1, Syt10, Cspg5,
Stx2, Erc2, Calm3, Git1, Napb, Nr4a1, Syp, Ppfia2, P2rx1, Doc2a, Prkaca, Cplx3, Prrt2, Rap1a, Sv2b

Set: GOBP_NEUROTRANSMITTER_SECRETION
neurotransmitter secretion
Exact source: GO:0007269
